Organism: Rattus norvegicus
Source: Rat Genome Database disease ontology annotations
Evidence codes: ISO sequence orthology

Genes annotated directly (2):
- Chrnb3 (cholinergic receptor nicotinic beta 3 subunit): susceptibility, ISO PMID:21606657
- Drd4 (dopamine receptor D4): ISO PMID:15517431; ISO PMID:15900228

Disease: Novelty Seeking Personality Trait
Identifier: DOID:9003410
Parent terms: is a personality disorder
